Relations of Homo sapiens PAQR7 in curated interaction databases, through Pathway Commons

PAQR7 interacts with CCDC47 (BioGRID) [PMID 35271311]; ELAVL1 (BioGRID) [PMID 19322201]; ERGIC3 (IntAct/BioGRID) [PMID 32296183]; FAM209A (IntAct/BioGRID) [PMID 32296183]; HNRNPH1 (BioGRID) [PMID 26760575]; HTT (IntAct) [PMID 32814053]; LPAR2 (BioGRID) [PMID 33961781]; SPPL2B (BioGRID) [PMID 33961781]; STAT3 (IntAct/BioGRID) [PMID 25814554].